Organism: Danio rerio
Source: Gene Ontology annotations
Aspect: biological process
Evidence codes: IDA direct assay; IGI genetic interaction; IMP mutant phenotype

Genes annotated directly (12):
- bmpr1ba (bone morphogenetic protein receptor type 1Ba): acts upstream of or within, IMP PMID:11222140
- eomesa (eomesodermin homolog a): acts upstream of or within, IMP PMID:14530296
- atl1 (atlastin GTPase 1): acts upstream of or within, IDA PMID:20935645; IGI with ZFIN:ZDB-GENO-980202-879 PMID:20935645
- map3k4 (mitogen-activated protein kinase kinase kinase 4): acts upstream of or within, IMP PMID:17681137
- hdac1 (histone deacetylase 1): acts upstream of or within, IMP PMID:14975724
- fsta (follistatin a): acts upstream of or within, IMP PMID:9882485
- gid8b (GID complex subunit 8 homolog b (S. cerevisiae)): acts upstream of or within, IMP PMID:28829046
- gid8a (GID complex subunit 8 homolog a (S. cerevisiae)): acts upstream of or within, IMP PMID:28829046
- map2k4a (mitogen-activated protein kinase kinase 4a): acts upstream of or within, IMP PMID:17681137
- fgf8a (fibroblast growth factor 8a): acts upstream of or within, IDA PMID:16961592
- mapk8b (mitogen-activated protein kinase 8b): acts upstream of or within, IMP PMID:17681137
- wnt8a (wingless-type MMTV integration site family, member 8a): acts upstream of or within, IMP PMID:21911385

GO term: determination of dorsal identity
Determination of the identity of part of an organism or organ where those parts are of the type that occur in the dorsal region. Identity is considered to be the aggregate of characteristics by which a structure is recognized.
Identifier: GO:0048263
Parent terms: is a dorsal/ventral pattern formation; part of determination of dorsal/ventral asymmetry
